Curated gene-disease associations, DisGeNET
Organism: Homo sapiens

FAMILIAL ADENOMATOUS POLYPOSIS 3: NTHL1
FAMILIAL ADENOMATOUS POLYPOSIS 4: MSH3
FAMILIAL COLD AUTOINFLAMMATORY SYNDROME 3: PLCG2
FAMILIAL COLD AUTOINFLAMMATORY SYNDROME 4: NLRC4
FANCONI ANEMIA, COMPLEMENTATION GROUP A (disorder): FANCA
FANCONI ANEMIA, COMPLEMENTATION GROUP B: FANCB
FANCONI ANEMIA, COMPLEMENTATION GROUP C: FANCC, FANCB
FANCONI ANEMIA, COMPLEMENTATION GROUP D1: BRCA2
FANCONI ANEMIA, COMPLEMENTATION GROUP D2: FANCD2
FANCONI ANEMIA, COMPLEMENTATION GROUP E: FANCE
FANCONI ANEMIA, COMPLEMENTATION GROUP F: FANCF
FANCONI ANEMIA, COMPLEMENTATION GROUP I: FANCI
FANCONI ANEMIA, COMPLEMENTATION GROUP J: BRIP1
FANCONI ANEMIA, COMPLEMENTATION GROUP L: FANCL
FANCONI ANEMIA, COMPLEMENTATION GROUP N: PALB2
FANCONI ANEMIA, COMPLEMENTATION GROUP O: RAD51C
FANCONI ANEMIA, COMPLEMENTATION GROUP P: SLX4
FANCONI ANEMIA, COMPLEMENTATION GROUP R: RAD51
FANCONI ANEMIA, COMPLEMENTATION GROUP S: BRCA1
FANCONI ANEMIA, COMPLEMENTATION GROUP T: UBE2T
FANCONI ANEMIA, COMPLEMENTATION GROUP U: XRCC2
FANCONI ANEMIA, COMPLEMENTATION GROUP V: MAD2L2
FANCONI ANEMIA, COMPLEMENTATION GROUP W: RFWD3
FANCONI RENOTUBULAR SYNDROME 1: EHHADH, SLC34A1
FANCONI RENOTUBULAR SYNDROME 2: SLC34A1
FANCONI RENOTUBULAR SYNDROME 3: EHHADH
FANCONI RENOTUBULAR SYNDROME 4 WITH MATURITY-ONSET DIABETES OF THE YOUNG: HNF4A
FASTKD2-related infantile mitochondrial encephalomyopathy: FASTKD2
FATTY LIVER DISEASE, NONALCOHOLIC, SUSCEPTIBILITY TO, 1: PNPLA3
FBXL4-related encephalomyopathic mitochondrial DNA depletion syndrome: FBXL4
FEBRILE CONVULSIONS, FAMILIAL, 4: ADGRV1
FEBRILE SEIZURES, FAMILIAL, 11: CPA6
FEINGOLD SYNDROME 1: MYCN
FEINGOLD SYNDROME 2: MIR17HG
FETAL HEMOGLOBIN QUANTITATIVE TRAIT LOCUS 6: KLF1
FG SYNDROME 2: FLNA, CASK, MED12
FG SYNDROME 3: FLNA, CASK, MED12
FG SYNDROME 4 (disorder): CASK, FLNA, MED12
FG syndrome: MED12, CASK, FLNA
FH: Depression: TAS2R38
